GO term: chorismate synthase activity
Species: Arabidopsis thaliana
Database: Gene Ontology annotations
Description: Catalysis of the reaction: 5-O-(1-carboxyvinyl)-3-phosphoshikimate = chorismate + phosphate.
Identifier: GO:0004107
Parent terms: is a carbon-oxygen lyase activity, acting on phosphates
Aspect: molecular function
Evidence codes: IBA biological aspect of ancestor; IEA electronic annotation

Genes annotated directly (1):
- EMB1144 (chorismate synthase, putative / 5-enolpyruvylshikimate-3-phosphate phospholyase): enables, IEA; IBA
